myopathy with myalgia, increased serum creatine kinase, and with or without episodic rhabdomyolysis 1
Mus musculus, Alliance of Genome Resources disease annotations

A muscular disease characterized by the onset of muscle cramping and stiffness on exertion in infancy or early childhood, although later (even adult) onset has also been reported that has material basis in homozygous or compound heterozygous mutation in the MLIP gene on chromosome 6p12.

Identifier: DOID:0061183
Synonyms: MMCKR1
Parent terms: is a autosomal recessive disease; is a Myopathy with myalgia, increased serum creatine kinase, and with or without episodic rhabdomyolysis
Evidence codes: IEA electronic annotation

Associated genes (1):
- Mlip (muscular LMNA-interacting protein): implicated via orthology, IEA based on MLIP (Hsa)
